GOBP_TELENCEPHALON_GLIAL_CELL_MIGRATION
Homo sapiens, MSigDB 2026.2.Hs, GO biological process

telencephalon glial cell migration

Exact source: GO:0022030

Members (20):
ADAT2, ADAT3, ADGRG1, COL3A1, DAB1, DAB2IP, DISC1, LAMB1, LRP8, MBOAT7, P2RY12, PAFAH1B1, RELN, RTN4, SOCS7, SRGAP2, SRGAP2C, SUN1, SUN2, ZMIZ1
